# peroxisome

Organism: Saccharomyces cerevisiae
Source: YeastEnrichr library Cellular Component AutoRIF
Set type: genes linked to the term through PubMed papers that mention both

Genes (157):
ABP1, ACB1, ACT1, ADH1, ADH3, ADH7, ADR1, ARO7, ATG1, ATG11, ATG19, ATG32, ATG36, ATG39, ATG40, ATG8, BGL2, BRO1, CAJ1, CAT2, CAT8, CHO2, CNS1, CPR1, CPR6,
CPR7, CRD1, CRM1, CTA1, DAL7, DGA1, DHH1, DJP1, DNM1, DPL1, DYN2, EKI1, ERO1, FAA1, FAA2, FAT1, FIS1, FOX2, FZO1, GCV3, GEM1, GET3, GET4, GRX1, HFD1,
HOG1, HRR25, HSC82, HSP30, HSP82, HXK2, HYP2, HYR1, ICL1, IDP2, IDP3, IME4, INO2, INP1, INP2, LRO1, MDH1, MDH3, MDM10, MDM12, MDM34, MDY2, MGR2, MIR1, MLS1,
MSN2, MSN4, MSP1, MYO2, OPI3, OPT1, OPT2, OXA1, PCK1, PCS60, PDI1, PDR12, PEX1, PEX10, PEX11, PEX12, PEX13, PEX14, PEX15, PEX17, PEX18, PEX19, PEX2, PEX21, PEX22,
PEX25, PEX27, PEX29, PEX3, PEX30, PEX31, PEX34, PEX4, PEX5, PEX6, PEX7, PEX8, PEX9, PGD1, PHA2, PNC1, POT1, POX1, PSD1, PSD2, PUB1, PXA1, PXA2, PXP1, PXP2,
PYC1, RTN1, RVS167, SEI1, SGT2, SIP4, SIR1, SIR2, SNF1, SNX4, SPO7, SSA1, STI1, SUC2, TAL1, TAM41, TDH1, TDH2, TDH3, TGL4, TIM17, TOG1, TPO1, UBI4, ULP1,
VPS1, VPS34, YBR137W, YGP1, YKU70, YOP1, ZWF1
